Organism: Homo sapiens
Source: Harmonizome
Phenotype-causing gene mutations of human phenotypes from disease knowledgebases

## anaphylactoid purpura
Genes: C4A

## pulmonary insufficiency
Genes: COL1A1, COL1A2, EFEMP2, FOXF1, INVS

## commissural lip pit
A depression located at an oral commissure. (Human Phenotype Ontology, HP_0002710)
Genes: SIX1

## peripheral thrombosis
Genes: JAK2, SH2B3, VHL

## absent nares
The nostrils (the paired channels of the nose) are not present. (Human Phenotype Ontology, HP_0100596)
Genes: FGFR1, OTX2, PRRX1

## abnormality of the fallopian tube
An abnormality of the fallopian tube. (Human Phenotype Ontology, HP_0011027)
Genes: DCAF17, DHH, WNT3, WNT4

## right ventricular dilatation
Enlargement of the chamber of the right ventricle. (Human Phenotype Ontology, HP_0005133)
Genes: SGCG

## abnormality of the medullary cavity of the long bones
An abnormality of the medullary cavity (medulla, innermost part), which is the central cavity of bone shafts where red bone marrow and/or yellow bone marrow (adipose tissue) is stored. (Human Phenotype Ontology, HP_0100253)
Genes: FAM111A, MTAP

## abnormality of neutrophil physiology
A functional abnormality of neutrophils. (Human Phenotype Ontology, HP_0011990)
Genes: CYBA, CYBB, GPI, NCF1, NCF2, SLC35C1

## premature birth following premature rupture of fetal membranes
Genes: COL1A1, COL5A1, COL5A2

## white matter neuronal heterotopia
Genes: EPG5

## tricuspid valve prolapse
Genes: FBN1, FLNA

## vitreous detachment
Genes: FZD4, LRP5

## loss of purkinje cells in the cerebellar vermis
Genes: SACS, TSEN54

## central opacification of the cornea
Reduced transparency of the central portion of the corneal stroma. (Human Phenotype Ontology, HP_0011493)
Genes: COL18A1, JAG1, NOD2, SLC4A4

## cerebellar cortical atrophy
Atrophy (wasting) of the cerebellar cortex. (Human Phenotype Ontology, HP_0008278)
Genes: SIL1

## long hallux
Increased length of the big toe. (Human Phenotype Ontology, HP_0001847)
Genes: FAM20C, GNE, NPR2, PRKAR1A, SCARF2, SMS

## underdeveloped superior crus of antihelix
Decreased protrusion of the superior crus relative to the prominence of a normal antihelix stem. (Human Phenotype Ontology, HP_0011246)
Genes: FLNA

## decreased platelet glycoprotein iib-iiia
Decreased cell membrane concentration of glycoprotein IIb-IIIa. (Human Phenotype Ontology, HP_0001975)
Genes: ITGA2B, ITGB3

## descemet membrane folds
Presence of folds in the Descement membrane, which is the basement membrane of the endothelial (inner) cell layer of the cornea. Descement membrane folds are generally a manifestation of inflammation or edema of the cornea. (Human Phenotype Ontology, HP_0012039)
Genes: COL8A2

## acute episodes of neuropathic symptoms
Neuropathic symptoms include numbness, dysesthesias, and a characteristic form of pain (neuralgia). (Human Phenotype Ontology, HP_0003489)
Genes: CPOX, HMBS

## folate-unresponsive megaloblastic anemia
A type of megaloblastic anemia that does not improve upon administration of folate. Since vitamin B12 acts by promoting recycling of folate, administration of vitamin B12 also does not improve this type of anemia. (Human Phenotype Ontology, HP_0004826)
Genes: UMPS

## lewy bodies
Genes: C19orf12, EIF4G1, SNCA

## asymmetry of the ears
An asymmetriy, i.e., difference in size, shape or position between the left and right ear. (Human Phenotype Ontology, HP_0010722)
Genes: RAB3GAP2

## recurrent neisserial infections
Recurrent infections by bacteria of the genus Neisseria, including N. meningitidis (one of the most common causes of bacterial meningitis). (Human Phenotype Ontology, HP_0005430)
Genes: C6, C7, C8B, CFI

## posterior wedging of vertebral bodies
An abnormality of the shape of vertebrae, such that they are wedge-shaped (narrow towards the back). (Human Phenotype Ontology, HP_0008444)
Genes: SEC23A

## cone-shaped epiphyses of phalanges 2 to 5
Genes: EVC, EVC2

## abnormality of the periungual region
An abnormality of the region around the nails of the fingers or toes. (Human Phenotype Ontology, HP_0100803)
Genes: ADAM17, SLC39A4, STAT3, TSC1, TSC2, WNK1

## congenital stapes ankylosis
A form of stapes ankylosis with congenital onset. (Human Phenotype Ontology, HP_0007943)
Genes: NOG

## bracket epiphyses of the middle phalanges of the hand
Genes: BMP2, BMPR1B, GDF5


Collection: HPO Gene-Disease Associations
